Compound: BC-AN2
Species: Homo sapiens
Database: Probes & Drugs

Targets (15):
- MEN1 (menin 1): biochemical pActivity 4.85
- HPGD (15-hydroxyprostaglandin dehydrogenase): biochemical pActivity 4.6
- ABCB1A: cellular pActivity 4.41
- FBXO3 (F-box protein 3): biochemical pActivity 5.5
- HIF1A (hypoxia inducible factor 1 subunit alpha): biochemical pActivity 5.0
- THRB (thyroid hormone receptor beta): biochemical pActivity 4.3
- FFP: biochemical pActivity 4.25
- ABCB1B: cellular pActivity 4.82
- MAPT (microtubule associated protein tau): biochemical pActivity 4.75
- KDM4E (lysine demethylase 4E): biochemical pActivity 4.6
- PTPN11 (protein tyrosine phosphatase non-receptor type 11): biochemical pActivity 5.6
- ABCB1 (ATP binding cassette subfamily B member 1): cellular pActivity 4.62
- KMT2A (lysine methyltransferase 2A): biochemical pActivity 4.85
- TGR: biochemical pActivity 5.05
- ALDH1A1 (aldehyde dehydrogenase 1 family member A1): biochemical pActivity 4.75
